Organism: Caenorhabditis elegans
Source: WormBase phenotype annotations

Genes whose perturbation gives this phenotype (2):
- abts-1 (Anion exchange protein): (allele) WBPaper00038249
- kcc-2 (K+/Cl-Cotransporter): (allele) WBPaper00038249

Phenotype: body lengthening response to muscimol variant
The length of the animal does not increase to the same extent as observed for control animals, in response to exposure to muscimol.
Identifier: WBPhenotype:0002071
Parent terms: is a muscimol response variant
